RP11-680A11.5
Homo sapiens, miEAA, NPInter mature

microRNAs (9):
- hsa-miR-133b
- hsa-miR-151a-3p
- hsa-miR-329-3p
- hsa-miR-3529-5p
- hsa-miR-362-5p
- hsa-miR-370-3p
- hsa-miR-409-5p
- hsa-miR-6893-3p
- hsa-miR-9-5p
